GO term: inorganic cation import across plasma membrane
Species: Bos taurus
Database: Gene Ontology annotations
Description: The directed movement of inorganic cations from outside of a cell, across the plasma membrane and into the cytosol.
Identifier: GO:0098659
Synonyms: inorganic cation import into cell
Parent terms: is a inorganic ion import across plasma membrane
Child terms with annotated genes: zinc ion import across plasma membrane (9); calcium ion import across plasma membrane (11); iron ion import across plasma membrane (1); sodium ion import across plasma membrane (17); potassium ion import across plasma membrane (23)
Aspect: biological process
Evidence codes: IBA biological aspect of ancestor; IEA electronic annotation

Genes annotated directly (3):
- NALF2 (NALCN channel auxiliary factor 2): involved in, IBA
- NALF1 (NALCN channel auxiliary factor 1): involved in, IBA; IEA
- SLC12A2 (solute carrier family 12 member 2): involved in, IEA

Further genes annotated to more specific terms (58):
ATP12A, ATP1A1, ATP1A2, ATP1A3, ATP1B1, ATP1B2, ATP1B3, ATP4A, ATP4B, CACNA1C, CACNA1F, CACNA1G, HCN2, HCN4, KCNH2, KCNJ1, KCNJ12, KCNJ13, KCNJ14, KCNJ2, KCNJ3, KCNJ4, KCNJ5, KCNK9, KCNQ1,
SCN5A, SCNN1A, SCNN1B, SCNN1G, SLC12A7, SLC24A2, SLC24A4, SLC39A1, SLC39A11, SLC39A12, SLC39A14, SLC39A2, SLC39A3, SLC39A4, SLC39A6, SLC39A8, SLC5A1, SLC5A6, SLC6A1, SLC8A1, SLC9A1, SLC9A2, SLC9A3, SLC9A4, SLC9A5,
SLC9C1, TRPM1, TRPM2, TRPM4, TRPV1, TRPV3, TRPV5, TRPV6
